# Iron Deficiency

Organism: Homo sapiens
Source: Harmonizome dataset DisGeNET Gene-Disease Associations
Set type: disease
Association: gene-disease associations curated from genetic association studies
Measurement: genetic association by data aggregation from genome-wide association and other genetic association studies

Genes (220):
ABCD3, ABCG2, ABO, ACAD8, ACO1, ACP5, AHI1, AHSA1, AIF1, AIMP2, AKR1A1, ALB, ALK, APC, APEX1, ARG1, ARSA, ATF4, ATP12A, ATP4A, ATRX, BACH1, BCAP31, BDH2, BDNF,
BMP2, BPNT1, BRAF, BSG, CA1, CACNA2D3, CASP10, CAT, CCK, CD55, CDK13, CDK20, CDK2AP2, CDKL1, CDKN2A, CENPF, CFP, CHMP2B, CLCNKB, CLN3, CNTN2, COX19, CP, CRIPTO3, CRK,
CRP, CRTC1, CRYGD, CTSC, CTSL, CUX1, CXCL8, CYBRD1, CYGB, DAPK3, DAXX, DMRT1, DNAH8, DNALI1, EBF1, EDN1, EDNRB, EIF2S1, EIF2S2, EIF2S3, EPAS1, EPO, ERFE, ESR1, ETV3,
FAS, FASLG, FECH, FGF23, FOXP3, FXN, G6PD, GADD45GIP1, GATA1, GOSR1, GPI, GRAP2, GSTO1, HAMP, HBA1, HBA2, HBB, HBD, HCLS1, HDAC3, HEPH, HFE, HHIP, HIF1A, HJV,
HLA-DQA1, HLA-DQB1, HLA-DRB4, HMOX1, HP, IDUA, IFNG, IGF1, IL1A, IL1B, IL27, IL2RB, IL6, IREB2, JMJD6, KCNE1, KCNQ1, KHSRP, LALBA, LAMTOR2, LCN2, LEP, MAPK1, MAPK14, MLLT10,
MMP9, MPO, NANS, NCKIPSD, NGF, NLN, NLRP3, NOL3, NUCB2, NUP43, OLIG1, PARP3, PDE7A, PLA2G4A, PLA2G6, PMCH, POLDIP2, PON1, PPARG, PPARGC1A, PRMT1, PRNP, PRPH2, PSIP1, PSMC6,
PSMD10, PTH, PVALB, REG3A, RELN, REN, RET, RNF19A, RPL29, RPP14, S100A10, S100A9, SAT1, SETD2, SF3B6, SH2B3, SIGLEC7, SIRT2, SLC11A1, SLC11A2, SLC12A3, SLC25A37, SLC2A1, SLC31A1, SLC36A1,
SLC39A1, SLC39A10, SLC39A5, SLC39A7, SLC40A1, SLC44A1, SLC44A2, SLC46A1, SLC5A2, SMAD1, SMAD7, SMARCAD1, SOD1, SOX2, SOX5, SST, ST13, STAT3, STAT5A, STAT5B, STK11, STK16, SUB1, TCF3, TCOF1,
TF, TFR2, TFRC, TMED5, TMPRSS6, TNF, TNFRSF10A, TNFRSF1A, TNFRSF1B, TSPAN31, TST, TTR, TUBA1B, UBE2D1, VHL, WAS, XPR1, XYLT2, ZFP36, ZGPAT

Link: https://www.disgenet.org/browser/0/1/0/C3826102
